Organism: Homo sapiens
Source: Enrichr library Rummagene kinases
Set type: gene sets mined from supplementary tables of open-access papers
Resource: https://rummagene.com/

Genes (876):
AAMP, AAR2, AASDHPPT, ABCD3, ABCF2, ABCF2-H2BK1, ABLIM1, ABRACL, ACAP2, ACAT2, ACIN1, ACLY, ACOT7, ACP1, ACTN4, ACTR1A, ADAR, ADRM1, AFG3L2, AHCY, AHSA1, AIFM1, AIMP1, ALDH18A1, ALDH3A2,
ALG13, ALMS1, ALYREF, AMOT, ANKFY1, ANKRD28, ANP32B, ANXA2, ANXA2P2, API5, AQR, ARAP2, ARHGAP21, ARHGAP9, ATAD3A, ATAD3B, ATAD3C, ATM, ATP1A1, ATP2A2, ATP5F1C, ATP5IF1, ATP5MF, ATP5PB, ATP5PD,
ATP5PO, BAG2, BAG5, BANF1, BCAP31, BCAS2, BCLAF1, BMS1, BOLA2, BOLA2B, BRCA2, BTF3, C1QBP, CACNA1D, CACYBP, CAD, CALU, CAMSAP3, CANX, CAPRIN1, CAPZA1, CAPZB, CBR1, CBS, CBX1,
CBX3, CCAR1, CCAR2, CCDC88A, CCDC88C, CCNT2, CCT3, CCT4, CCT6A, CCT7, CCT8, CD2BP2, CDC37, CDC42, CDC5L, CDC73, CDK4, CDK5, CDKN2A, CEMIP, CEP70, CHCHD2, CHCHD2P9, CHD4, CHERP,
CHORDC1, CHTOP, CIRBP, CKAP4, CKAP5, CLINT1, CLK2, CLNS1A, CLTA, CLTC, CMBL, CNBP, CNOT9, CNP, COMT, COPA, COPB1, COPB2, COPRS, CORO1C, COXFA4, CPSF2, CPSF3, CPSF6, CS,
CSE1L, CSNK2A1, CSNK2A3, CSTB, CTPS1, CYC1, DARS1, DAZAP1, DBN1, DCAF7, DDB1, DDOST, DDX1, DDX17, DDX20, DDX3X, DDX41, DDX5, DDX6, DHCR7, DHX15, DHX30, DHX36, DHX38, DHX40,
DHX9, DICER1, DIS3, DLAT, DNAJA1, DNAJA2, DNAJA3, DNAJB6, DNAJC13, DNAJC7, DNAJC8, DNAJC9, DOCK4, DOCK7, DPM1, DSC3, DSG2, DSP, DUT, DYNLRB1, E2F6, E2F7, EDC4, EEF1A1, EEF1A1P5,
EEF1B2, EEF1D, EEF1E1, EEF1G, EEF2, EFTUD2, EIF2AK3, EIF2S1, EIF2S2, EIF2S3, EIF2S3B, EIF3A, EIF3D, EIF3F, EIF3G, EIF3K, EIF3L, EIF3M, EIF4A1, EIF4B, EIF4G1, EIF5, EIF6, ELAVL1, ELOC,
EMD, EMG1, ENO1, EPB41, EPB41L3, EPRS1, ERH, ERLIN2, EWSR1, EXOSC1, EXOSC6, EXOSC9, FAF2, FAM120A, FAR1, FARP1, FARP2, FASN, FAU, FAXC, FBL, FHL1, FIP1L1, FKBP4, FKBP5,
FKBP8, FLNB, FOXK1, FTSJ1, FTSJ3, FUBP1, FUS, FXR1, FXR2, G3BP2, GADD45GIP1, GART, GATAD2A, GDI2, GID8, GIN1, GLO1, GNB1, GNL3, GOLGA2, GOLGA3, GOT2, GPATCH11, GPI, GRPEL1,
GRSF1, GRWD1, GSC2, GSPT1, GZMB, GZMH, H1-0, H1-10, H1-2, H1-3, H1-4, HACD3, HADHA, HADHB, HAT1, HDAC1, HDAC2, HDLBP, HDX, HELLS, HERC1, HEXIM1, HIGD1A, HMGA1, HMGB2,
HMGN1, HMGN2, HNRNPA0, HNRNPAB, HNRNPC, HNRNPCL1, HNRNPCL2, HNRNPCL4, HNRNPH2, HNRNPL, HOMER1, HPRT1, HSD17B10, HSD17B12, HSP90AB1, HSP90AB3P, HSPA4L, HSPA9, HSPBP1, HSPD1, HSPH1, HTATSF1, HUWE1, IARS1, IGF2BP1,
IGF2BP2, IGF2BP3, ILF2, ILF3, IMMT, IMPDH2, IPO8, IRS4, IVNS1ABP, JAK1, KARS1, KCTD17, KCTD2, KCTD5, KHDRBS1, KHSRP, KIF11, KIF14, KPNA1, KPNA2, KPNA4, KPNB1, KRT1, LAMP2, LAMTOR5,
LARP1, LARP4, LBR, LDHB, LIMA1, LMNB1, LMNB2, LRCH2, LRPPRC, LRRC59, LSM11, LSM12, LSM14A, LSM4, LSM8, LTBP1, LTV1, LUC7L2, LUC7L3, LYAR, MACROH2A1, MAEA, MAGED1, MAGED2, MAP1B,
MAP4, MAPK6, MARCKSL1, MAT2A, MAX, MBD3, MCM2, MCM4, MCM5, MCM6, MCM7, MDH2, METAP1, MGA, MIF, MKLN1, MOB1A, MOB2, MRE11, MRPL1, MRPL11, MRPL13, MRPL14, MRPL15, MRPL17,
MRPL18, MRPL19, MRPL2, MRPL22, MRPL23, MRPL24, MRPL27, MRPL28, MRPL30, MRPL32, MRPL37, MRPL38, MRPL39, MRPL4, MRPL40, MRPL41, MRPL43, MRPL44, MRPL46, MRPL47, MRPL49, MRPL50, MRPL51, MRPL53, MRPL55,
MRPL58, MRPL9, MRPS14, MRPS16, MRPS17, MRPS18A, MRPS18B, MRPS22, MRPS28, MRPS31, MRPS34, MRPS9, MSH6, MTA2, MTDH, MTHFD1, MTHFD1L, MTHFD2, MTMR14, MTREX, MYBBP1A, MYCBP, MYH10, MYH9, MYO1B,
MYO6, NACA, NAP1L1, NAP1L4, NASP, NAT10, NCBP1, NDFIP1, NDUFA8, NDUFS8, NEDD8, NEFL, NEFM, NOC4L, NOL6, NOLC1, NONO, NOP14, NOP2, NOP56, NOP58, NPEPPS, NPM1, NPM3, NT5C2,
NUCLEOLIN, NUDC, NUDT21, NUP93, OBI1, OCIAD1, ODR4, OGT, OTUD4, P4HB, PA2G4, PABPC1, PABPC3, PABPC4, PABPN1, PAICS, PARN, PARP1, PCBP1, PCBP2, PCGF6, PCMT1, PCNA, PDCD2L, PDCD5,
PDGFA, PDHA1, PDHB, PDIA4, PDIA6, PES1, PFDN2, PFKFB2, PFN1, PFN2, PGAM1, PGAM4, PGAM5, PHB1, PHB2, PHF5A, PHF6, PJA2, PLRG1, PLS3, PNN, POGLUT3, POLR2E, POLR2H, PPAN,
PPAN-P2RY11, PPIG, PPIL1, PPIL4, PPM1A, PPM1B, PPM1G, PPP1CA, PPP2R1A, PPP2R2A, PPP5C, PPP6C, PRC1, PRDX1, PRKAR1A, PRKCSH, PRKDC, PRMT1, PRMT5, PROSER1, PROX1, PRPF19, PRPF31, PRPF4, PRPF6,
PRPF8, PRPS1, PRPS2, PRPSAP1, PRPSAP2, PRRC2A, PRRC2C, PSAT1, PSIP1, PSMA1, PSMA4, PSMA5, PSMA6, PSMA7, PSMB1, PSMB2, PSMB4, PSMB5, PSMB6, PSMC1, PSMC2, PSMC3, PSMC4, PSMC5, PSMC6,
PSMD1, PSMD10, PSMD11, PSMD12, PSMD13, PSMD14, PSMD3, PSMD4, PSMD6, PSMD7, PSPC1, PTBP1, PTCD3, PTGES3, PTS, PUF60, PURA, PYCR1, PYCR3, QKI, QPCTL, RAB10, RACK1, RAD50, RALY,
RAN, RANBP1, RANBP10, RANBP9, RANGAP1, RARS1, RB1CC1, RBBP4, RBBP7, RBM10, RBM14, RBM14-RBM4, RBM17, RBM25, RBM3, RBM34, RBM5, RBM6, RBMX, RCC1, RCC2, RCN2, REST, RFC1, RFC2,
RFC3, RIF1, RIOK1, RMND5A, RNF113A, RNPS1, ROCK1, RPA1, RPA2, RPA3, RPL10A, RPL11, RPL12, RPL13, RPL13A, RPL14, RPL15, RPL17, RPL18, RPL18A, RPL19, RPL21, RPL22, RPL23, RPL23A,
RPL26, RPL26L1, RPL27, RPL28, RPL29, RPL3, RPL30, RPL31, RPL32, RPL34, RPL35A, RPL36, RPL36A, RPL37, RPL37A, RPL37AP8, RPL38, RPL39, RPL4, RPL5, RPL6, RPL7, RPL8, RPL9, RPLP0,
RPLP0P6, RPLP1, RPLP2, RPN1, RPS10, RPS11, RPS12, RPS13, RPS14, RPS15, RPS15A, RPS16, RPS18, RPS19, RPS20, RPS21, RPS23, RPS24, RPS25, RPS26, RPS26P11, RPS27L, RPS28, RPS29, RPS3,
RPS3A, RPS4X, RPS5, RPS6, RPS7, RPS8, RPS9, RPSA, RPSA2, RRBP1, RRP12, RRP1B, RSL1D1, RTCB, RUVBL1, RUVBL2, SALL3, SAMHD1, SARNP, SART1, SCD, SCO1, SCO2, SCYL2, SDF4,
SEC13, SEC16A, SEC61B, SERBP1, SET, SETSIP, SF1, SF3A1, SF3A2, SF3A3, SF3B2, SF3B3, SF3B4, SF3B5, SF3B6, SFN, SFPQ, SGTA, SKI, SKP1, SLAIN2, SLC16A1, SLC25A1, SLC25A10, SLC25A11,
SLC25A13, SLC25A22, SLC25A5, SLC27A4, SLC3A2, SLC4A1AP, SLIRP, SLITRK5, SMARCA5, SMC1A, SMC3, SMC4, SMCHD1, SMNDC1, SMU1, SNAP29, SND1, SNRPA, SNRPA1, SNRPB, SNRPC, SNRPD1, SNRPD2, SNRPD3, SNRPE,
SNRPF, SNRPG, SNRPGP15, SNU13, SNW1, SPECC1L, SPTAN1, SPTBN1, SQSTM1, SRP14, SRP9, SRPK1, SRPRB, SRRM1, SRRM2, SRRT, SRSF1, SRSF4, SRSF6, SRSF7, SRSF9, SSB, SSBP1, SSR1, SSR3,
SSR4, SSRP1, ST13, ST13P4, ST13P5, STAU1, STK11, STK38, STK38L, STMN1, STRAP, STUB1, SUCLG1, SUGT1, SUPT16H, SUPT5H, SYNCRIP, TAB2, TAB3, TAF4, TAGLN2, TARDBP, TBCA, TCP1, TECR,
TFAM, THOC3, THRAP3, TIMM13, TIMM50, TIMM8A, TMA16, TMED10, TMOD3, TMPO, TMSB10, TNRC6B, TOMM20, TOP1, TOP2A, TPR, TPT1, TPT1P8, TRA2B, TRAFD1, TRAP1, TRIM21, TRIM25, TRIM28, TRIM32,
TSR1, TTN, TUBA1C, TUBB, TUBB2B, TUBB4A, TUBB6, TUFM, TXLNA, TXN, U2AF2, U2SURP, UBAP2L, UBE2O, UHRF1, UPF1, UPF3B, UQCRC2, UQCRH, UQCRHL, USP15, USP7, UTP18, VARS1, VBP1,
VDAC2, WARS1, WDR26, WDR5, WDR77, WIZ, XPO1, XRCC5, XRCC6, XRN2, YBX1, YME1L1, YPEL5, YTHDF2, YWHAG, YWHAH, YWHAQ, ZBTB24, ZC3HAV1, ZDBF2, ZFR, ZNF326, ZNF579, ZNF598, ZNHIT6,
ZNRD2

Gene list: PMC8919618-JCB 202010065 TableS1.xlsx-All Data FC LRRK2 Vs EV-uniprot Genename LRRK2
Study: PMC8919618
